cellular response to ionizing radiation (GO:0071479)
Homo sapiens, miEAA, GO Annotations indirect mature

microRNAs (927):
hsa-let-7a-5p, hsa-let-7b-5p, hsa-let-7c-5p, hsa-let-7d-5p, hsa-let-7e-5p, hsa-let-7f-5p, hsa-let-7g-5p, hsa-let-7i-5p, hsa-miR-1-3p, hsa-miR-100-5p, hsa-miR-101-3p, hsa-miR-103a-3p, hsa-miR-105-5p, hsa-miR-106a-5p, hsa-miR-106b-5p, hsa-miR-107, hsa-miR-10b-5p, hsa-miR-1183, hsa-miR-1197, hsa-miR-1203, hsa-miR-1206, hsa-miR-1207-5p, hsa-miR-1208, hsa-miR-122-3p, hsa-miR-122-5p,
hsa-miR-1224-3p, hsa-miR-1225-3p, hsa-miR-1228-3p, hsa-miR-1229-3p, hsa-miR-122b-5p, hsa-miR-1233-5p, hsa-miR-1234-3p, hsa-miR-1237-5p, hsa-miR-124-3p, hsa-miR-1245a, hsa-miR-1247-3p, hsa-miR-1248, hsa-miR-1249-5p, hsa-miR-1250-3p, hsa-miR-1255a, hsa-miR-1255b-2-3p, hsa-miR-1255b-5p, hsa-miR-125a-3p, hsa-miR-125a-5p, hsa-miR-125b-1-3p, hsa-miR-125b-5p, hsa-miR-126-3p, hsa-miR-1260b, hsa-miR-1261, hsa-miR-1264,
hsa-miR-1267, hsa-miR-1271-3p, hsa-miR-1273h-5p, hsa-miR-1277-5p, hsa-miR-128-3p, hsa-miR-1281, hsa-miR-1285-3p, hsa-miR-1288-3p, hsa-miR-129-5p, hsa-miR-1290, hsa-miR-1293, hsa-miR-1296-3p, hsa-miR-1296-5p, hsa-miR-1297, hsa-miR-1301-3p, hsa-miR-1301-5p, hsa-miR-1304-3p, hsa-miR-1304-5p, hsa-miR-130b-3p, hsa-miR-132-3p, hsa-miR-133a-3p, hsa-miR-133b, hsa-miR-134-5p, hsa-miR-1343-5p, hsa-miR-135b-3p,
hsa-miR-136-5p, hsa-miR-138-5p, hsa-miR-141-3p, hsa-miR-141-5p, hsa-miR-142-3p, hsa-miR-142-5p, hsa-miR-143-5p, hsa-miR-145-5p, hsa-miR-146a-5p, hsa-miR-146b-5p, hsa-miR-1470, hsa-miR-147a, hsa-miR-148a-3p, hsa-miR-148b-3p, hsa-miR-149-3p, hsa-miR-149-5p, hsa-miR-150-3p, hsa-miR-150-5p, hsa-miR-151a-5p, hsa-miR-152-3p, hsa-miR-153-5p, hsa-miR-1537-5p, hsa-miR-155-3p, hsa-miR-155-5p, hsa-miR-15a-5p,
hsa-miR-15b-5p, hsa-miR-16-2-3p, hsa-miR-16-5p, hsa-miR-17-5p, hsa-miR-181a-2-3p, hsa-miR-181a-5p, hsa-miR-181b-5p, hsa-miR-181c-5p, hsa-miR-181d-3p, hsa-miR-182-5p, hsa-miR-1825, hsa-miR-1827, hsa-miR-185-5p, hsa-miR-186-3p, hsa-miR-186-5p, hsa-miR-187-5p, hsa-miR-18a-3p, hsa-miR-18a-5p, hsa-miR-18b-5p, hsa-miR-1908-5p, hsa-miR-1909-3p, hsa-miR-190a-3p, hsa-miR-1910-3p, hsa-miR-1911-3p, hsa-miR-1913,
hsa-miR-1915-3p, hsa-miR-192-5p, hsa-miR-193b-3p, hsa-miR-194-3p, hsa-miR-195-3p, hsa-miR-195-5p, hsa-miR-196a-3p, hsa-miR-196a-5p, hsa-miR-197-3p, hsa-miR-1972, hsa-miR-1976, hsa-miR-198, hsa-miR-199a-3p, hsa-miR-199a-5p, hsa-miR-199b-5p, hsa-miR-19a-3p, hsa-miR-19b-3p, hsa-miR-200a-3p, hsa-miR-200c-3p, hsa-miR-202-3p, hsa-miR-203a-3p, hsa-miR-203a-5p, hsa-miR-203b-3p, hsa-miR-204-5p, hsa-miR-205-5p,
hsa-miR-2053, hsa-miR-2054, hsa-miR-208a-3p, hsa-miR-208a-5p, hsa-miR-208b-3p, hsa-miR-208b-5p, hsa-miR-20a-5p, hsa-miR-20b-5p, hsa-miR-21-5p, hsa-miR-2110, hsa-miR-2113, hsa-miR-2115-3p, hsa-miR-2115-5p, hsa-miR-212-3p, hsa-miR-212-5p, hsa-miR-214-3p, hsa-miR-214-5p, hsa-miR-215-3p, hsa-miR-215-5p, hsa-miR-216a-5p, hsa-miR-217-5p, hsa-miR-218-5p, hsa-miR-219a-1-3p, hsa-miR-22-3p, hsa-miR-221-3p,
hsa-miR-221-5p, hsa-miR-222-3p, hsa-miR-223-3p, hsa-miR-223-5p, hsa-miR-224-3p, hsa-miR-2276-3p, hsa-miR-2276-5p, hsa-miR-2277-3p, hsa-miR-2278, hsa-miR-2355-5p, hsa-miR-23b-3p, hsa-miR-24-3p, hsa-miR-25-3p, hsa-miR-2682-3p, hsa-miR-26a-1-3p, hsa-miR-26a-5p, hsa-miR-26b-5p, hsa-miR-27a-3p, hsa-miR-28-3p, hsa-miR-28-5p, hsa-miR-297, hsa-miR-298, hsa-miR-299-3p, hsa-miR-299-5p, hsa-miR-29c-3p,
hsa-miR-300, hsa-miR-302a-3p, hsa-miR-302b-5p, hsa-miR-302d-5p, hsa-miR-3064-3p, hsa-miR-3065-5p, hsa-miR-30a-5p, hsa-miR-30b-3p, hsa-miR-30b-5p, hsa-miR-30c-5p, hsa-miR-30d-5p, hsa-miR-30e-5p, hsa-miR-3118, hsa-miR-3120-3p, hsa-miR-3121-5p, hsa-miR-3122, hsa-miR-3126-5p, hsa-miR-3129-3p, hsa-miR-3135b, hsa-miR-3137, hsa-miR-3139, hsa-miR-3149, hsa-miR-3150a-3p, hsa-miR-3150b-3p, hsa-miR-3151-5p,
hsa-miR-3152-5p, hsa-miR-3153, hsa-miR-3155a, hsa-miR-3155b, hsa-miR-3157-5p, hsa-miR-3160-3p, hsa-miR-3163, hsa-miR-3164, hsa-miR-3165, hsa-miR-3169, hsa-miR-3170, hsa-miR-3173-3p, hsa-miR-3174, hsa-miR-3175, hsa-miR-3180, hsa-miR-3180-3p, hsa-miR-3184-3p, hsa-miR-3187-3p, hsa-miR-3187-5p, hsa-miR-3190-5p, hsa-miR-3192-5p, hsa-miR-3194-3p, hsa-miR-3196, hsa-miR-32-5p, hsa-miR-3202,
hsa-miR-320a-3p, hsa-miR-323a-5p, hsa-miR-324-3p, hsa-miR-324-5p, hsa-miR-328-3p, hsa-miR-328-5p, hsa-miR-329-3p, hsa-miR-330-3p, hsa-miR-331-3p, hsa-miR-331-5p, hsa-miR-335-3p, hsa-miR-335-5p, hsa-miR-33b-3p, hsa-miR-340-5p, hsa-miR-342-5p, hsa-miR-345-5p, hsa-miR-346, hsa-miR-34a-3p, hsa-miR-34a-5p, hsa-miR-34b-3p, hsa-miR-3529-3p, hsa-miR-3613-3p, hsa-miR-3614-3p, hsa-miR-3616-3p, hsa-miR-3616-5p,
hsa-miR-3617-5p, hsa-miR-362-3p, hsa-miR-3622a-5p, hsa-miR-363-3p, hsa-miR-3652, hsa-miR-3658, hsa-miR-3659, hsa-miR-365a-3p, hsa-miR-365b-3p, hsa-miR-3663-3p, hsa-miR-3665, hsa-miR-3668, hsa-miR-367-3p, hsa-miR-367-5p, hsa-miR-3672, hsa-miR-3675-3p, hsa-miR-3675-5p, hsa-miR-3680-3p, hsa-miR-3684, hsa-miR-3685, hsa-miR-3689a-3p, hsa-miR-3689b-3p, hsa-miR-3689c, hsa-miR-3689d, hsa-miR-370-3p,
hsa-miR-3714, hsa-miR-371a-5p, hsa-miR-371b-5p, hsa-miR-372-3p, hsa-miR-372-5p, hsa-miR-373-3p, hsa-miR-373-5p, hsa-miR-374a-5p, hsa-miR-375-3p, hsa-miR-376c-3p, hsa-miR-377-3p, hsa-miR-377-5p, hsa-miR-378a-3p, hsa-miR-378a-5p, hsa-miR-383-3p, hsa-miR-384, hsa-miR-3910, hsa-miR-3913-5p, hsa-miR-3915, hsa-miR-3925-3p, hsa-miR-3926, hsa-miR-3927-3p, hsa-miR-3928-3p, hsa-miR-3929, hsa-miR-3934-5p,
hsa-miR-3937, hsa-miR-3941, hsa-miR-3942-3p, hsa-miR-3942-5p, hsa-miR-411-5p, hsa-miR-421, hsa-miR-423-3p, hsa-miR-424-5p, hsa-miR-4252, hsa-miR-4254, hsa-miR-4255, hsa-miR-4257, hsa-miR-4260, hsa-miR-4265, hsa-miR-4267, hsa-miR-4268, hsa-miR-4269, hsa-miR-4271, hsa-miR-4276, hsa-miR-4279, hsa-miR-4281, hsa-miR-4282, hsa-miR-4284, hsa-miR-4286, hsa-miR-4287,
hsa-miR-4289, hsa-miR-4290, hsa-miR-4291, hsa-miR-4294, hsa-miR-4295, hsa-miR-4296, hsa-miR-4303, hsa-miR-4306, hsa-miR-4307, hsa-miR-4310, hsa-miR-4321, hsa-miR-4322, hsa-miR-4325, hsa-miR-4329, hsa-miR-433-3p, hsa-miR-4418, hsa-miR-4423-3p, hsa-miR-4423-5p, hsa-miR-4430, hsa-miR-4434, hsa-miR-4436a, hsa-miR-4436b-3p, hsa-miR-4438, hsa-miR-4446-5p, hsa-miR-4447,
hsa-miR-4451, hsa-miR-4454, hsa-miR-4455, hsa-miR-4458, hsa-miR-4465, hsa-miR-4468, hsa-miR-4469, hsa-miR-4472, hsa-miR-4474-5p, hsa-miR-4478, hsa-miR-4482-3p, hsa-miR-4483, hsa-miR-4487, hsa-miR-4488, hsa-miR-4491, hsa-miR-449a, hsa-miR-449b-3p, hsa-miR-449b-5p, hsa-miR-4500, hsa-miR-4504, hsa-miR-4505, hsa-miR-450a-1-3p, hsa-miR-450a-2-3p, hsa-miR-450b-3p, hsa-miR-450b-5p,
hsa-miR-4510, hsa-miR-4514, hsa-miR-4516, hsa-miR-4519, hsa-miR-4524a-3p, hsa-miR-4524b-3p, hsa-miR-4527, hsa-miR-4529-5p, hsa-miR-4531, hsa-miR-4533, hsa-miR-4537, hsa-miR-454-3p, hsa-miR-455-3p, hsa-miR-4632-3p, hsa-miR-4632-5p, hsa-miR-4633-3p, hsa-miR-4635, hsa-miR-4643, hsa-miR-4644, hsa-miR-4645-5p, hsa-miR-4648, hsa-miR-4649-3p, hsa-miR-4649-5p, hsa-miR-4650-3p, hsa-miR-4650-5p,
hsa-miR-4651, hsa-miR-4652-3p, hsa-miR-4654, hsa-miR-4657, hsa-miR-4658, hsa-miR-4659a-3p, hsa-miR-4659b-3p, hsa-miR-4661-5p, hsa-miR-4664-5p, hsa-miR-4667-3p, hsa-miR-4668-5p, hsa-miR-4673, hsa-miR-4676-5p, hsa-miR-4678, hsa-miR-4680-5p, hsa-miR-4681, hsa-miR-4682, hsa-miR-4684-5p, hsa-miR-4685-3p, hsa-miR-4685-5p, hsa-miR-4689, hsa-miR-4690-3p, hsa-miR-4691-3p, hsa-miR-4692, hsa-miR-4697-3p,
hsa-miR-4697-5p, hsa-miR-4700-3p, hsa-miR-4703-5p, hsa-miR-4706, hsa-miR-4710, hsa-miR-4712-3p, hsa-miR-4712-5p, hsa-miR-4715-3p, hsa-miR-4717-3p, hsa-miR-4718, hsa-miR-4719, hsa-miR-4721, hsa-miR-4722-3p, hsa-miR-4722-5p, hsa-miR-4723-5p, hsa-miR-4724-5p, hsa-miR-4725-3p, hsa-miR-4726-3p, hsa-miR-4728-5p, hsa-miR-4731-5p, hsa-miR-4732-5p, hsa-miR-4735-3p, hsa-miR-4735-5p, hsa-miR-4736, hsa-miR-4742-5p,
hsa-miR-4743-3p, hsa-miR-4747-5p, hsa-miR-4749-5p, hsa-miR-4755-5p, hsa-miR-4756-3p, hsa-miR-4760-3p, hsa-miR-4761-5p, hsa-miR-4762-3p, hsa-miR-4762-5p, hsa-miR-4763-3p, hsa-miR-4763-5p, hsa-miR-4768-3p, hsa-miR-4769-5p, hsa-miR-4773, hsa-miR-4774-3p, hsa-miR-4775, hsa-miR-4778-3p, hsa-miR-4779, hsa-miR-4784, hsa-miR-4786-5p, hsa-miR-4787-5p, hsa-miR-4789-3p, hsa-miR-4789-5p, hsa-miR-4793-3p, hsa-miR-4795-5p,
hsa-miR-483-3p, hsa-miR-484, hsa-miR-485-5p, hsa-miR-486-3p, hsa-miR-489-5p, hsa-miR-490-3p, hsa-miR-490-5p, hsa-miR-491-5p, hsa-miR-493-3p, hsa-miR-493-5p, hsa-miR-494-3p, hsa-miR-497-5p, hsa-miR-498-5p, hsa-miR-4999-5p, hsa-miR-499a-5p, hsa-miR-5000-3p, hsa-miR-5001-3p, hsa-miR-5003-5p, hsa-miR-5006-3p, hsa-miR-5008-5p, hsa-miR-500a-3p, hsa-miR-500b-3p, hsa-miR-5010-3p, hsa-miR-5011-5p, hsa-miR-503-5p,
hsa-miR-504-3p, hsa-miR-504-5p, hsa-miR-5047, hsa-miR-505-5p, hsa-miR-506-3p, hsa-miR-506-5p, hsa-miR-507, hsa-miR-508-5p, hsa-miR-5088-3p, hsa-miR-5089-3p, hsa-miR-5089-5p, hsa-miR-509-3-5p, hsa-miR-509-5p, hsa-miR-511-3p, hsa-miR-512-5p, hsa-miR-513b-3p, hsa-miR-513b-5p, hsa-miR-513c-5p, hsa-miR-514b-5p, hsa-miR-515-3p, hsa-miR-516a-3p, hsa-miR-516b-3p, hsa-miR-5186, hsa-miR-5189-5p, hsa-miR-518a-5p,
hsa-miR-518c-3p, hsa-miR-5193, hsa-miR-5196-3p, hsa-miR-5196-5p, hsa-miR-5197-3p, hsa-miR-5197-5p, hsa-miR-519a-3p, hsa-miR-519b-3p, hsa-miR-519c-3p, hsa-miR-519d-3p, hsa-miR-519e-3p, hsa-miR-520a-3p, hsa-miR-520b-3p, hsa-miR-520c-3p, hsa-miR-520d-5p, hsa-miR-520h, hsa-miR-522-3p, hsa-miR-524-5p, hsa-miR-526b-5p, hsa-miR-527, hsa-miR-541-5p, hsa-miR-542-3p, hsa-miR-543, hsa-miR-544b, hsa-miR-545-3p,
hsa-miR-548a-3p, hsa-miR-548ac, hsa-miR-548ae-3p, hsa-miR-548ah-3p, hsa-miR-548aj-3p, hsa-miR-548am-3p, hsa-miR-548aq-3p, hsa-miR-548ar-3p, hsa-miR-548at-5p, hsa-miR-548aw, hsa-miR-548az-3p, hsa-miR-548az-5p, hsa-miR-548bb-3p, hsa-miR-548d-3p, hsa-miR-548e-3p, hsa-miR-548e-5p, hsa-miR-548f-3p, hsa-miR-548h-3p, hsa-miR-548j-3p, hsa-miR-548m, hsa-miR-548n, hsa-miR-548s, hsa-miR-548t-5p, hsa-miR-548x-3p, hsa-miR-548z,
hsa-miR-550a-3-5p, hsa-miR-550a-5p, hsa-miR-552-5p, hsa-miR-557, hsa-miR-5571-3p, hsa-miR-5571-5p, hsa-miR-5572, hsa-miR-558, hsa-miR-5582-3p, hsa-miR-5582-5p, hsa-miR-5583-5p, hsa-miR-5584-5p, hsa-miR-5586-3p, hsa-miR-5587-3p, hsa-miR-561-3p, hsa-miR-564, hsa-miR-567, hsa-miR-5681a, hsa-miR-5681b, hsa-miR-5685, hsa-miR-5690, hsa-miR-5693, hsa-miR-5696, hsa-miR-5698, hsa-miR-570-3p,
hsa-miR-5701, hsa-miR-5702, hsa-miR-5703, hsa-miR-571, hsa-miR-572, hsa-miR-573, hsa-miR-574-5p, hsa-miR-575, hsa-miR-576-5p, hsa-miR-578, hsa-miR-5787, hsa-miR-579-3p, hsa-miR-580-3p, hsa-miR-581, hsa-miR-582-5p, hsa-miR-583, hsa-miR-585-5p, hsa-miR-589-3p, hsa-miR-590-3p, hsa-miR-595, hsa-miR-596, hsa-miR-603, hsa-miR-605-5p, hsa-miR-607, hsa-miR-6073,
hsa-miR-6074, hsa-miR-6077, hsa-miR-608, hsa-miR-6081, hsa-miR-6083, hsa-miR-6086, hsa-miR-6089, hsa-miR-610, hsa-miR-612, hsa-miR-6124, hsa-miR-6127, hsa-miR-6129, hsa-miR-6130, hsa-miR-6133, hsa-miR-6134, hsa-miR-615-3p, hsa-miR-615-5p, hsa-miR-616-5p, hsa-miR-6165, hsa-miR-619-3p, hsa-miR-622, hsa-miR-627-3p, hsa-miR-629-3p, hsa-miR-637, hsa-miR-638,
hsa-miR-639, hsa-miR-641, hsa-miR-642a-3p, hsa-miR-642a-5p, hsa-miR-642b-3p, hsa-miR-643, hsa-miR-645, hsa-miR-6499-3p, hsa-miR-6500-5p, hsa-miR-6501-3p, hsa-miR-6501-5p, hsa-miR-6502-5p, hsa-miR-6503-5p, hsa-miR-6504-3p, hsa-miR-6507-5p, hsa-miR-6508-3p, hsa-miR-6511a-5p, hsa-miR-6512-3p, hsa-miR-6513-3p, hsa-miR-6513-5p, hsa-miR-6514-3p, hsa-miR-6516-5p, hsa-miR-654-3p, hsa-miR-655-5p, hsa-miR-657,
hsa-miR-660-3p, hsa-miR-661, hsa-miR-663a, hsa-miR-663b, hsa-miR-664b-3p, hsa-miR-665, hsa-miR-668-3p, hsa-miR-670-3p, hsa-miR-6715b-5p, hsa-miR-6719-3p, hsa-miR-6720-3p, hsa-miR-6720-5p, hsa-miR-6721-5p, hsa-miR-6722-3p, hsa-miR-6722-5p, hsa-miR-6727-3p, hsa-miR-6728-5p, hsa-miR-6729-5p, hsa-miR-6731-5p, hsa-miR-6732-5p, hsa-miR-6733-5p, hsa-miR-6735-5p, hsa-miR-6736-3p, hsa-miR-6737-5p, hsa-miR-6739-5p,
hsa-miR-6740-5p, hsa-miR-6742-5p, hsa-miR-6746-5p, hsa-miR-6747-3p, hsa-miR-6747-5p, hsa-miR-6748-5p, hsa-miR-6749-3p, hsa-miR-6749-5p, hsa-miR-6751-5p, hsa-miR-6752-3p, hsa-miR-6752-5p, hsa-miR-6753-3p, hsa-miR-6753-5p, hsa-miR-6756-5p, hsa-miR-6757-3p, hsa-miR-6759-3p, hsa-miR-6759-5p, hsa-miR-6760-3p, hsa-miR-6760-5p, hsa-miR-6761-5p, hsa-miR-6763-5p, hsa-miR-6764-5p, hsa-miR-6765-3p, hsa-miR-6765-5p, hsa-miR-6766-5p,
hsa-miR-6767-3p, hsa-miR-6769a-5p, hsa-miR-6769b-5p, hsa-miR-6771-3p, hsa-miR-6771-5p, hsa-miR-6773-3p, hsa-miR-6778-3p, hsa-miR-6778-5p, hsa-miR-6779-5p, hsa-miR-6780a-5p, hsa-miR-6780b-5p, hsa-miR-6781-3p, hsa-miR-6783-5p, hsa-miR-6785-5p, hsa-miR-6787-3p, hsa-miR-6787-5p, hsa-miR-6790-3p, hsa-miR-6790-5p, hsa-miR-6791-3p, hsa-miR-6795-5p, hsa-miR-6796-3p, hsa-miR-6796-5p, hsa-miR-6797-5p, hsa-miR-6798-5p, hsa-miR-6799-5p,
hsa-miR-6801-5p, hsa-miR-6802-3p, hsa-miR-6802-5p, hsa-miR-6803-3p, hsa-miR-6803-5p, hsa-miR-6804-3p, hsa-miR-6804-5p, hsa-miR-6805-5p, hsa-miR-6808-5p, hsa-miR-6811-3p, hsa-miR-6812-5p, hsa-miR-6813-3p, hsa-miR-6815-5p, hsa-miR-6816-5p, hsa-miR-6818-5p, hsa-miR-6819-3p, hsa-miR-6819-5p, hsa-miR-6820-3p, hsa-miR-6821-3p, hsa-miR-6821-5p, hsa-miR-6825-5p, hsa-miR-6826-5p, hsa-miR-6827-5p, hsa-miR-6828-3p, hsa-miR-6829-3p,
hsa-miR-6831-3p, hsa-miR-6831-5p, hsa-miR-6832-3p, hsa-miR-6832-5p, hsa-miR-6834-5p, hsa-miR-6835-5p, hsa-miR-6836-3p, hsa-miR-6837-5p, hsa-miR-6838-5p, hsa-miR-6840-3p, hsa-miR-6841-3p, hsa-miR-6841-5p, hsa-miR-6842-5p, hsa-miR-6845-3p, hsa-miR-6847-3p, hsa-miR-6847-5p, hsa-miR-6849-3p, hsa-miR-6851-5p, hsa-miR-6854-5p, hsa-miR-6855-5p, hsa-miR-6858-3p, hsa-miR-6858-5p, hsa-miR-6860, hsa-miR-6864-3p, hsa-miR-6865-5p,
hsa-miR-6867-3p, hsa-miR-6867-5p, hsa-miR-6870-5p, hsa-miR-6872-3p, hsa-miR-6873-5p, hsa-miR-6874-5p, hsa-miR-6875-5p, hsa-miR-6877-3p, hsa-miR-6879-5p, hsa-miR-6880-5p, hsa-miR-6882-3p, hsa-miR-6882-5p, hsa-miR-6883-5p, hsa-miR-6884-5p, hsa-miR-6885-5p, hsa-miR-6886-3p, hsa-miR-6887-3p, hsa-miR-6887-5p, hsa-miR-6890-3p, hsa-miR-6891-5p, hsa-miR-6892-3p, hsa-miR-6893-3p, hsa-miR-6893-5p, hsa-miR-7-1-3p, hsa-miR-7-2-3p,
hsa-miR-7-5p, hsa-miR-708-3p, hsa-miR-708-5p, hsa-miR-7106-5p, hsa-miR-7107-3p, hsa-miR-7107-5p, hsa-miR-7108-5p, hsa-miR-7109-5p, hsa-miR-7110-5p, hsa-miR-7111-5p, hsa-miR-7113-3p, hsa-miR-7113-5p, hsa-miR-7150, hsa-miR-7151-3p, hsa-miR-7153-3p, hsa-miR-7156-3p, hsa-miR-7157-5p, hsa-miR-7158-3p, hsa-miR-7159-3p, hsa-miR-7160-5p, hsa-miR-7162-3p, hsa-miR-7162-5p, hsa-miR-744-3p, hsa-miR-7515, hsa-miR-760,
hsa-miR-764, hsa-miR-766-3p, hsa-miR-767-3p, hsa-miR-769-3p, hsa-miR-769-5p, hsa-miR-770-5p, hsa-miR-7703, hsa-miR-7704, hsa-miR-7705, hsa-miR-7843-5p, hsa-miR-7844-5p, hsa-miR-7847-3p, hsa-miR-7849-3p, hsa-miR-7851-3p, hsa-miR-7853-5p, hsa-miR-7854-3p, hsa-miR-7855-5p, hsa-miR-7974, hsa-miR-7975, hsa-miR-7977, hsa-miR-8055, hsa-miR-8071, hsa-miR-8073, hsa-miR-8078, hsa-miR-8085,
hsa-miR-8485, hsa-miR-873-3p, hsa-miR-874-5p, hsa-miR-887-5p, hsa-miR-891a-3p, hsa-miR-892c-5p, hsa-miR-9-5p, hsa-miR-921, hsa-miR-92a-1-5p, hsa-miR-92a-2-5p, hsa-miR-92a-3p, hsa-miR-92b-3p, hsa-miR-93-3p, hsa-miR-93-5p, hsa-miR-937-5p, hsa-miR-938, hsa-miR-939-3p, hsa-miR-939-5p, hsa-miR-940, hsa-miR-942-5p, hsa-miR-943, hsa-miR-95-3p, hsa-miR-9500, hsa-miR-96-3p, hsa-miR-96-5p,
hsa-miR-98-5p, hsa-miR-99b-3p
